# PMC3180702__F6

Organism: Homo sapiens
Source: Harmonizome dataset PFOCR Pathway Figure Associations 2024
Set type: pathway
Association: protein-pathway associations extracted from figures in published literature
Measurement: association by literature curation

Transcriptional complexity of the mesenchymal-epithelial transition network (Pathway Figure Optical Character Recognition, )

Genes (7):
EMX2, EYA1, FGF2, FGF8, LHX1, OSR1, PAX2

Study: PMC3180702
Link: https://pfocr.wikipathways.org/figures/PMC3180702__F6.html
